Organism: Homo sapiens
Source: Probes & Drugs

Targets (6):
- MEN1 (menin 1): biochemical pActivity 5.6
- KMT2A (lysine methyltransferase 2A): biochemical pActivity 5.6
- RORC (RAR related orphan receptor C): biochemical pActivity 4.78
- RAD52 (RAD52 DNA repair protein): biochemical pActivity 5.3
- RCE1 (Ras converting CAAX endopeptidase 1): biochemical pActivity 4.93
- ATM (ATM serine/threonine kinase): biochemical pActivity 4.4

Compound: PD120631
